# Fibroblasts, Skin

Organism: Homo sapiens
Source: singleCellBase
Tissue: Skin

Markers, PMID 29080679 (4):
- DPP4 (dipeptidyl peptidase 4)
- FMO1 (flavin containing dimethylaniline monoxygenase 1)
- LSP1 (lymphocyte specific protein 1)
- SFRP2 (secreted frizzled related protein 2)

Markers, PMID 29080679 (5):
PRG4, CRABP1, COL11A1, ANGPTL7, SFRP4

Markers, PMID 29080679 (1):
PDGFRA

Markers, PMID 29080679 (2):
AADAC, RAMP2

Markers, PMID 29080679 (4):
- CRABP1 (cellular retinoic acid binding protein 1)
- DPEP1 (dipeptidase 1)
- TNN (tenascin N)
- COL11A1 (collagen type XI alpha 1 chain)

Markers, PMID 29080679 (1):
- DPP4 (dipeptidyl peptidase 4)

Markers, PMID 29080679 (2):
CD55, PCOLCE2

Markers, PMID 29080679 (2):
NKD2, WIF1

Markers, PMID 29080679 (2):
LINC01133, PRG4

Markers, PMID 29080679 (6):
MYOC, C7, FMO1, IGFBP3 ITM2A, LSP1, CYGB

Markers, PMID 29230012 (4):
- COL1A1 (collagen type I alpha 1 chain)
- COL3A1 (collagen type III alpha 1 chain)
- FAP (fibroblast activation protein alpha)
- THY1 (Thy-1 cell surface antigen)

Markers, PMID 29590628 (6):
FAP, MMP2, PDGFRA, PDGFRL, PDPN, THY1

Markers, PMID 30388455 (5):
COL6A2 COL6A3 DCN FAP THY1

Markers, PMID 31010835 (1):
COL1A1

Markers, PMID 31359002 (3):
- MYLK (myosin light chain kinase)
- COL1A2 (collagen type I alpha 2 chain)
- MCAM (melanoma cell adhesion molecule)

Markers, PMID 31359002 (3):
PDPN, COL1A2, FAP

Markers, PMID 31425970 (10):
CFD LGALS1 COL1A2 COL6A2 DCN COL1A1 GSN LUM COL3A1 CCDC80

Markers, PMID 31836271 (25):
C1R, CCN5, CFD, CFH, COL1A1, COL1A2, COL3A1, COL6A1, COL6A2, COMP, CTHRC1, CTSK, CXCL14, DCN, FBLN1, GSN, LUM, MFAP4, MFAP5, MMP2, PI16, PTGDS, SERPINF1, SFRP2, WIF1

Markers, PMID 31836271 (25):
ABCA8 ADH1B APOD APOE C1R C1S C3 CCDC80 CFD CFH CXCL12 CXCL14 DCN EFEMP1 GPC3 GSN IGFBP3 IGFBP6 IGFBP7 LUM MGP PTGDS RARRES2 SERPINF1 SERPING1

Markers, PMID 31836271 (25):
ASPN, COCH, COL1A1, COL1A2, COL3A1, CTSK, DPT, FIBIN, GPC3, HTRA1, IGFBP5, LUM, MEG3, MFAP4, OGN, PCOLCE, POSTN, PRELP, PTGDS, PTN, SELENOP, SPARC, SRPX, TNMD, TNN

Markers, PMID 31930613 (4):
COL1A1, FBN1, S100A4, VIM

Markers, PMID 32327715 (5):
- COL1A2 (collagen type I alpha 2 chain)
- DCN (decorin)
- LUM (lumican)
- PDGFRA (platelet derived growth factor receptor alpha)
- VIM (vimentin)

Markers, PMID 32438399 (1):
- COL1A1 (collagen type I alpha 1 chain)

Markers, PMID 32792541 (3):
PDGFRA, JUN, ACTA1

Markers, PMID 32792541 (2):
- MME (membrane metalloendopeptidase)
- PDPN (podoplanin)

Markers, PMID 33238152 (1):
- PDGFRA (platelet derived growth factor receptor alpha)

Markers, PMID 33311552 (4):
- ACTA2 (actin alpha 2, smooth muscle)
- S100A4 (S100 calcium binding protein A4)
- TE-7
- CAV1 (caveolin 1)

Markers, PMID 33311552 (2):
TP53, RBPJ

Markers, PMID 33311552 (3):
IL-1beta, CXCL2, ACTA2

Markers, PMID 33385399 (11):
PCOLCE, VIM, FBLN1, PLPP3, PDGFRA, SDC2, MXRA8, COL1A2, DCN, COL1A1, LUM

Markers, PMID 33385399 (1):
COL6A5

Markers, PMID 33385399 (8):
- MMP2 (matrix metallopeptidase 2)
- CCN5 (cellular communication network factor 5)
- ELN (elastin)
- PI16 (peptidase inhibitor 16)
- IGFBP6 (insulin like growth factor binding protein 6)
- SLPI (secretory leukocyte peptidase inhibitor)
- SFRP2 (secreted frizzled related protein 2)
- QPCT (glutaminyl-peptide cyclotransferase)

Markers, PMID 33385399 (8):
APCDD1 COL18A1 COMP ELN MMP2 NKD2 QPCT SFRP2

Markers, PMID 33385399 (7):
ELN, MMP2, QPCT, RGCC, SFRP2, SGCA, WIF1

Markers, PMID 33385399 (8):
ELN FBN1 MMP2 PCOLCE2 PRG4 QPCT SFRP2 SFRP4

Markers, PMID 33385399 (8):
C7, CYGB, APOE, SPSB1, IGFBP7, CCL2, TNFAIP6, ITM2A

Markers, PMID 33385399 (8):
APOE, C7, CCDC146, CCL19, CD74, CYGB, IGFBP7, TNFSF13B

Markers, PMID 33385399 (7):
- TNMD (tenomodulin)
- WFDC1 (WAP four-disulfide core domain 1)
- COL11A1 (collagen type XI alpha 1 chain)
- SFRP1 (secreted frizzled related protein 1)
- DKK3 (dickkopf Wnt signaling pathway inhibitor 3)
- TNN (tenascin N)
- DPEP1 (dipeptidase 1)

Markers, PMID 33385399 (8):
COCH, CRABP1, DKK3, FIBIN, RSPO4, SFRP1, TNMD, TNN

Markers, PMID 33385399 (8):
- TNMD (tenomodulin)
- SFRP1 (secreted frizzled related protein 1)
- POSTN (periostin)
- DKK3 (dickkopf Wnt signaling pathway inhibitor 3)
- F2R (coagulation factor II thrombin receptor)
- ASPN (asporin)
- GPM6B (glycoprotein M6B)
- TNN (tenascin N)

Markers, PMID 33385399 (8):
ANGPTL7, APOD, DKK3, ECRG4, SFRP1, TM4SF1, TNMD, TNN

Subtypes: Fibroblast SLM cluster 1; Fibroblast SLM cluster 4; Profibrotic fibroblasts; Fibroblast SLM 0, 2, and 6; Fibroblast SLM cluster 0; Fibroblast SLM cluster 6; Fibroblast SLM clusters 1 and 5; Cancer associated fibroblasts (CAFS); Myofibroblasts; Cancer-associated fibroblasts; Adhesion fibroblasts; MCC
Papers: SFRP2/DPP4 and FMO1/LSP1 Define Major Fibroblast Populations in Human Skin | Estimation of immune cell content in tumour tissue using single-cell RNA-seq data | Metabolic landscape of the tumor microenvironment at single cell resolution | A Cancer Cell Program Promotes T Cell Exclusion and Resistance to Checkpoint Blockade | Single-Cell Lymphocyte Heterogeneity in Advanced Cutaneous T-cell Lymphoma Skin Tumors
